Organism: Homo sapiens
Source: ChEA3 tissue library, ovary
Content: genes co-expressed with the factor in samples of this tissue

Co-expressed genes (300):
CNOT6L, CATSPERE, ZNF728, LIPJ, ZNF658B, PDS5B, KLRB1, DEUP1, SMG1P2, PARG, CTNNA3, HTR1E, ANKRD36, ARHGEF33, SMG1, TTC23L, TENT5D, CENPC, SPINK5, ZNF705EP, SMG1P3, HFM1, SLC9C2, LRRC37A2, VWA8,
OR2L13, F8, AC004980.8, RP11-632K20.7, MYCBP2, TMEM225, GHRHR, ZNF847P, LRGUK, ZNF840P, AC109829.1, RP11-114H24.2, PRAMEF25, WEE2, LRIT3, ZNF733P, SLC25A31, RGS22, CNTN6, BPIFC, PGLYRP3, IMPG1, PRAMEF15, OR1Q1, DGAT2L6,
DEFB108B, TRIM64B, OR4N3P, OR14I1, OR5B2, OR2L2, GUCY1B2, OR6K2, NF1P7, MGAT4D, ZNF658, AOX3P, SLFN14, CR1L, CH17-262O2.2, CASP1P2, HEPHL1, ZNF734P, C2orf78, RP11-56P9.11, RGPD6, RP11-216M21.8, SPATA31A3, AC243790.1, ANKRD31,
MEP1B, SMR3A, DEFB119, AC006548.19, TRIM64FP, SPATA31A1, POTEB, CTD-2313N18.8, SLCO6A1, UBE2U, AC125634.1, OR6N2, SLITRK6, RP11-754I20.1, TRIM64DP, SLC22A24, OR7E145P, SPATA22, AC079395.1, TRIM77BP, FSHB, CNTNAP5, BMS1P3, ZNF705CP, FMO6P,
TRIM51BP, RP11-632K20.2, RFX6, RP11-527L4.9, PNLIPRP2, SLC6A5, C1orf105, OR9G3P, OR4D10, OR2M4, FCRL6, IZUMO3, GUCY2F, UBTFL1, FBXO47, LRRC72, OR2T1, SMR3B, DDX4, TRIM49, UBTFL6, SEMG2, CCDC179, OR8H3, CXorf51B,
DNM3, WDR64, INTS4P2, OR6M1, OR51M1, DEFB107B, TCP11X2, SLC26A5, TRIM51G, RP11-368J21.3, SDR9C7, OR10D3, MS4A18, MYO1H, SPATA31D5P, PTPN20CP, MYOZ2, TSBP1, OR1N2, OR5B17, TRIM51CP, TRIM77, ZNF72BP, OR4C7P, OR2M3,
UGT2B24P, PRAMEF22, NCAN, TRIM53CP, GLYATL1B, OR1L1, KIR3DP1, OR2T27, RP11-163O19.10, HNRNPCL3, OR11H12, BTG4, OR10J3, OR51F2, ANKRD30BP1, DNAH3, TRIM49C, CPO, ENTHD1, OR2M2, ERVV-1, KRTAP21-1, TCP11X1, FRG2EP, OR13F1,
CUBNP3, GOLGA8DP, SMG1P1, RP11-439M15.1, NPIPB8, UGT2B25P, OR5AZ1P, ELAVL4, TRIM51, CH17-260O16.1, ZNF285CP, CIMIP6, OR2T7, CTD-2132H18.5, GPRC6A, SPINK14, AMYP1, FAM153B, UBTFL5, OR1L4, RP11-119D9.4, SLC45A2, OR10H4, OR52B1P, MEPE,
DEFB104B, GPX5, BMS1P15, ADAD1, UBTFL2, OR56B4, PRAMEF11, CTD-3187F8.12, TRIM49B, ACCSL, TRIM64C, MRPS10P1, ZNF717, CFAP141, OR5AR1, TCP11X3P, OR4H12P, RP11-626K17.5, PSG8, KIR3DL2, CSN2, RPL31P57, OR5I1, KIR3DL1, DEFB105B,
OR4K11P, OR8U1, SPATA31A6, ULK4P2, TMPRSS11F, OR4B1, RP11-360D2.1, PLET1, SPAG11A, SLC9B1P3, CT55, CDH12P2, PPP1R3A, UGT2B28, OR2M1P, NF1P2, DEFB109A, TARDBPP2, TPTE2P3, RP11-1396O13.14, OR6C75, AF165138.7, BMS1P13, TRIM75, DEFB116,
TRIM49D2, DLG2, OR4P4, CCDC63, OR2T4, LIPI, OR2T2, RP11-213G2.3, GABRR3, CA10, RP11-163O19.16, GPR139, OR56A5, RP11-345J4.1, OR52I2, OR4F8P, SLC9B1P2, RP11-72M10.2, CASP12, SPDYE7P, LRRC53, TPTE2, SLC9B1P4, CH17-13I23.1, MCF2,
DEFB109B, SEMG1, RP11-96F8.1, FRMD7, ADH5P4, RP11-403I13.4, GOLGA8EP, NPY6RP, MTCO3P23, MROH2B, KLHL1, LALBA, RP11-313I2.10, ZPBP, OR11H2, PRAMEF31P, OR2AK2, OR4N2, OR10K2, DEFB104A, ANKRD20A17P, PRAMEF30P, CTBP2P1, IGKV2D-26, CEP170P1

Transcription factor: ZFP3 (ZFP3 zinc finger protein)
